Set: assists
Species: Homo sapiens
Database: Harmonizome dataset GeneRIF Biological Term Annotations
Set type: biological term
Association: gene-biological term associations from literature-supported statements describing functions of genes
Measurement: association by literature curation

Genes (32):
- XRCC3 (X-ray repair cross complementing 3)
- EDN1 (endothelin 1)
- WASL (WASP like actin nucleation promoting factor)
- DUSP1 (dual specificity phosphatase 1)
- ITLN1 (intelectin 1)
- PTOV1 (PTOV1 extended AT-hook containing adaptor protein)
- MAPK3 (mitogen-activated protein kinase 3)
- GZMK (granzyme K)
- CYP24A1 (cytochrome P450 family 24 subfamily A member 1)
- RAD54B (RAD54 homolog B)
- RHOG (ras homolog family member G)
- CDKN1A (cyclin dependent kinase inhibitor 1A)
- CHEK1 (checkpoint kinase 1)
- STAT3 (signal transducer and activator of transcription 3)
- INO80 (INO80 complex ATPase subunit)
- STAT1 (signal transducer and activator of transcription 1)
- CD209 (CD209 molecule)
- ATM (ATM serine/threonine kinase)
- HMMR (hyaluronan mediated motility receptor)
- ATR (ATR checkpoint kinase)
- MGAM (maltase-glucoamylase)
- GZMA (granzyme A)
- BCL2 (BCL2 apoptosis regulator)
- RAD51 (RAD51 recombinase)
- MICA (MHC class I polypeptide-related sequence A)
- ICAM3 (intercellular adhesion molecule 3)
- RAC1 (Rac family small GTPase 1)
- CRYAB (crystallin alpha B)
- MAPK1 (mitogen-activated protein kinase 1)
- ECT2 (epithelial cell transforming 2)
- RHOA (ras homolog family member A)
- KLF1 (KLF transcription factor 1)
